# dilated cardiomyopathy 1M

Organism: Xenopus tropicalis
Source: Alliance of Genome Resources disease annotations
Evidence codes: IEA electronic annotation

A dilated cardiomyopathy that has material basis in mutation in the CSRP3 gene on chromosome 11p15.

Associated genes (1):
- csrp3 (cysteine and glycine rich protein 3): implicated via orthology, IEA based on CSRP3 (Hsa), Csrp3 (Mmu)

Identifier: DOID:0110449
Synonyms: CMD1M
Parent terms: is a monogenic disease; is a dilated cardiomyopathy
